Viral_Takenaka03_12genes
Homo sapiens, GeneSigDB

Table 1 Differentially expressed genes between galectin-3 transfectants and vehicle control *G1  G2  and V1 correspond to TAD-2/G1  TAD-2/G2  and TAD-2/V1  respectively.

Tissue: Viral
Study organism: Human
Platform: Custom cDNA Array
Source paper: PMID 12767519, Table11

Genes (12):
ADAM9, EIF2S2, GTPBP4, HLA-DPB1, HSPG2, MGST1, NINJ1, PCNA, RAP1A, RB1, RFC4, SMN1
